neuron degeneration variant WBPhenotype:0000636
Caenorhabditis elegans, WormEnrichr library RNAi Phenotypes WormBase 2018

Set type: genes associated with a phenotype

Genes (12):
- coq-1 (All trans-polyprenyl-diphosphate synthase PDSS1)
- fzo-1 (Transmembrane GTPase fzo-1)
- skn-1 (BZIP domain-containing protein;Protein skinhead-1)
- vha-10 (putative V-type proton ATPase subunit G)
- ced-4 (Cell death protein 4)
- sir-2.1 (NAD-dependent protein deacetylase sir-2.1)
- drp-1 (Dynamin-1-like protein drp-1)
- crt-1 (Calreticulin)
- smf-1 (NRAMP-like transporter smf-1)
- smf-2 (NRAMP-like transporter smf-2)
- vha-12 (V-type proton ATPase subunit B 1)
- soc-1 (Multisubstrate adapter protein soc-1)
